bone cancer cell
Homo sapiens, TISSUES (Jensen lab), knowledge channel; confidence from 1 to 5

Cancer cell of the skeleton. Cancers that begin in bone are rare but it is not unusual for cancers to spread (metastasize) to bone from other parts of the body. This is not called bone cancer, but is named for the organ or tissue in which the cancer begins.

Identifier: BTO:0000372
Child terms with annotated genes: chondrosarcoma cell (38); osteoclastoma cell (8); osteosarcoma cell (45); sarcoma cell (155); Ewing's family tumor cell (4)
Aspect: BrendaTissueOBO

Genes annotated directly: confidence 4, UniProtKB-RC (163):
AARS1 ACOT12 ACP5 ACTR1A AJAP1 ALKBH1 ALPL ANXA2 APOBEC1 ARHGAP1 ARHGAP24 ARSJ ATAD3B ATP5F1C ATP6V0D1 ATP6V1C1 ATP6V1E1 B4GALT2 BBS9 BCL2L2 BCL2L2-PABPN1 CALM1 CALM2 CALM3 CCDC80
CCL7 CCL8 CCT7 CCT8 CD47 CDC123 CDCA2 CDH11 CNMD CNOT1 COL19A1 CTSK CXCL6 CYB5D2 DDX24 DEPDC1 DKK1 DNAJC2 ELOVL5 ETAA1 ETFA FAM13A FOXD4 FOXF1 FOXO1
FOXO3 FSD1 GALNT16 GDF15 GJC2 GOSR2 GPSM1 HAUS3 HDLBP HELQ HESX1 HNRNPC HOXB5 HSPG2 IGFBP4 IGFBP5 IGFBP6 IL36B ITGB3 ITM2C KTN1 LAMC2 LARP6 LIN7C MCL1
MCM3 MCTS1 MDM2 MKLN1 MMP9 NEDD8 NEUROD1 NFATC4 NGEF NGRN NPTX1 NR1H2 NR3C1 NRAS NTRK1 P3H2 P3H3 PAMR1 PDCD6IP PDZD11 PISD PKM POM121C PPP2R3C PRMT2
PRPS2 PRRT3 PSMD2 PTK2 PXDN QSOX1 RADX RAP1B RAPH1 RB1CC1 RBM14 RBM14-RBM4 RBMX RILPL1 RNF41 RPP30 SCARB1 SCYL2 SERPINB3 SERPINB4 SERPINB6 SH3BGR SH3D19 SLC25A25 SLC44A1
SP7 SPDL1 SS18 SSX1 SSX2B SSX3 STC1 STC2 STRBP SYTL3 TCEA3 TCIRG1 TGIF1 TGM3 TGS1 TMEM119 TMEM91 TPM3 TPR TRIM5 TSPAN31 TTN TXN2 UBR7 UCK2
USP6 VEGFB VIM XPO5 XYLT2 YIPF2 ZBED8 ZFYVE28 ZNF12 ZNF211 ZNF429 ZNF628 ZNF695
